# positive regulation of protein localization to kinetochore

Organism: Caenorhabditis elegans
Source: Gene Ontology annotations
Aspect: biological process
Evidence codes: IGI genetic interaction; IMP mutant phenotype

Any process that activates or increases the frequency, rate or extent of protein localization to kinetochore.

Genes annotated directly (7):
- zyg-1 (putative serine/threonine-protein kinase zyg-1): involved in, IGI with spdl-1 PMID:18765790; IGI with rod-1 PMID:18765790; IGI with zwl-1 PMID:18765790
- ndc-80 (Kinetochore protein ndc-80): involved in, IMP PMID:18765790
- zwl-1 (Protein zwilch homolog): involved in, IGI with zyg-1 PMID:18765790; IMP PMID:18765790
- bub-1 (Mitotic checkpoint serine/threonine-protein kinase bub-1): involved in, IMP PMID:18765790
- spdl-1 (Spindly-like protein spdl-1): involved in, IGI with zyg-1 PMID:18765790
- knl-1 (Outer kinetochore KNL1 complex subunit knl-1): involved in, IMP PMID:18765790
- rod-1 (Kinetochore-associated protein rod-1): involved in, IGI with zyg-1 PMID:18765790; IMP PMID:18765790

Identifier: GO:1905342
Synonyms: positive regulation of protein localisation to kinetochore; up regulation of protein localisation to kinetochore; up regulation of protein localization to kinetochore; up-regulation of protein localisation to kinetochore; up-regulation of protein localization to kinetochore; upregulation of protein localisation to kinetochore
Parent terms: is a positive regulation of protein localization; is a regulation of protein localization to kinetochore
Regulates: positively regulates protein localization to kinetochore
